Organism: Homo sapiens
Source: ChEA3 tissue library, cervix
Content: genes co-expressed with the factor in samples of this tissue

Co-expressed genes (300):
PIK3CA, MAP4K3, STAG1, SPRED1, PPM1A, RASA1, EEA1, ZYG11B, MAP4K5, SOS2, TRAPPC6B, ZNF148, CCSER2, MINDY3, HCFC2, PPP3CB, NCKAP1, TOPORS, CDK17, ZBTB41, KATNAL1, PCMTD1, OXR1, ARL5A, PPFIBP1,
ZNF189, ACAP2, DNAJC13, SCYL2, TMEM87B, SMARCAD1, CMTR2, CDC50A, SUCO, FRS2, TMX3, ERBIN, RYK, IMPACT, RCBTB1, NAA30, ZNF491, RPS6KC1, WDR26, VEZT, IFT80, QKI, WASHC4, OSBPL8, ZNF214,
ZNF436, EXOC5, EFR3A, HNRNPLL, CEP170, EPS15, MIB1, UBXN4, RNF38, TMEM263, CAMSAP2, ARHGAP5, SLC35A5, WDR47, TCAF1, ZNF443, ZNF92, ZMYM2, TBL1XR1, LCA5, INPP5F, YES1, TMEM117, FBXO11, SPATA7,
TWSG1, LPAR1, GOPC, MAP3K4, PPP1R12A, CRYBG3, TRIP12, TBCEL, AK3, CGGBP1, ZNF260, SLC25A46, TMEM64, BCLAF1, CCDC8, RAB23, SLC38A4, CTD-2623N2.3, SRPX, DNAAF9, ADAM10, ZSCAN23, ITGAV, SOS1, MYO5A,
PRPF40A, PCDHGB5, TRIM23, KIF5B, HS3ST3A1, AKAP11, SPAST, SLC4A3, ANKRA2, SPIN1, KTN1, RGS7, MICU2, TM9SF3, TRIM5, RND3, USP40, ZFP28, ASAP2, SGCB, NIN, SOCS4, MOB1B, MMP14, MSANTD4,
RNF146, ZNF627, MSANTD3-TMEFF1, FHIP2A, EVC2, FEM1B, CSNK1G3, LTN1, CCNG2, DESI2, DKK3, DKK1, PCNX4, RIN2, SLFN5, SMIM43, SS18, GNG12, BBS7, RRM2B, EIF4A2P1, PKIA, GNAQ, TRPC1, PRKAR1A,
ANKRD50, ANTXR2, NR1D2, SCRN3, MAN1A2, MARCHF7, ZNF184, SEPTIN11, ZMYND11, PPM1B, DCAF17, CCDC50, HOMER1, PDP1, BBS10, EHD3, ACVR1C, ANKIB1, AFF4, TRAM1L1, PRIMPOL, PCDHGA7, SNX14, CAND1, ATP11B,
EIF5A2, CUL5, TMTC3, APLF, PKD2, SOCS5, ABHD17B, TPP2, SNX13, PDS5B, MATR3, HYCC1, KIF3A, CYYR1, BMPR2, RB1CC1, CDH20, TMX4, ZNF606, MTMR10, HSPA13, CPNE3, SEC23A, TSPYL5, GPR161,
NEDD1, NFYB, ZFYVE9, GTF2IP4, IL13RA2, ZBTB38, ARL1, KLHL4, CDC37L1, CCDC184, PANX1, SYT1, ZBTB1, RADX, FNDC4, CFAP97, BRD10, REST, CNTLN, KLHL7, PCDHGC3, MAGED1, SCARB2, MAP4K4, TENT2,
SEMA3C, CCIN, AMIGO2, ZNF287, GABPA, PDGFC, NR0B1, RAP2A, CLOCK, MIS18BP1, LNPK, MAN2A1, YTHDC1, H2BW2, ARHGAP12, CLDN11, OSGIN2, NTM, ADH5, FRYL, WDFY1, PDPN, SECISBP2L, PTPRA, SMAD5,
PCDHGA11, GAS2, MIMS2, TBCK, RECQL, RAB9B, SRPX2, PPP1CB, ALS2, NIPAL2, RELCH, CASD1, RNF11, NUDT11, ZNF180, MFN1, ZNF730, SENP6, HEBP2, ANAPC4, SERTAD4, MYO6, CEP290, LRCH1, RBFOX2,
FAM8A1, ZNF146, SERINC1, ADD3, MIOS, MAP10, DCUN1D1, UBA6, LHFPL6, SLC35F5, PUM2, SH3YL1, PPP4R3A, XRN2, TMSB15A, AZIN1, SFRP1, PTGES3P2, REEP3, MYO1D, CORO2B, LL0XNC01-240C2.1, ZNF354C, STRN3, KIAA0232

Transcription factor: SP3 (Sp3 transcription factor)
